Organism: Mus musculus (genes given as human orthologs)
Source: Harmonizome dataset Allen Brain Atlas Adult Mouse Brain Tissue Gene Expression Profiles
Set type: tissue
Association: gene-tissue associations by differential expression of gene across tissues
Measurement: gene expression by in situ hybridization

High expression (400):
NUDT13, SLC44A2, SUPV3L1, PTPN11, TDP1, LY6D, PRC1, NXT2, INSC, PHIP, RANBP6, DPY19L2, GTSF1, SARS2, CRY1, PPIE, VGLL2, TAF1A, ATXN7L2, TNF, MARCHF11, LAPTM5, SP1, SLFNL1, STAG3,
EPHA2, NARF, ARSJ, NGRN, HSF2BP, ACTL9, VPS13C, LYG2, ZNF566, PTGER3, TRIT1, TMEM258, GFRA4, C1QL2, DDX4, STX5, ACBD7, RCC2, U2SURP, SPO11, MAP3K14, BTBD16, DCTN2, MIB2, RFX6,
GCDH, DDX41, SREK1, LRFN5, ZFTA, NSUN7, LENG1, NELL1, MED17, IRF6, SORBS1, NCAPD3, REEP2, MAU2, CLDND2, SAFB2, RSL1D1, KDM4C, BBS10, TTC36, TRIM65, AGXT2, DUOX1, SLC7A13, KLHL22,
BZW1, SLITRK3, AQP3, CRLF1, ARL5B, CDC23, SERPINI2, PDS5A, CLVS2, UBE2D1, GPR34, ZSCAN21, KNTC1, UNC5A, VIRMA, ADRA2B, HAGH, TTN, SACK1G, NECAP2, SMARCD2, SLC29A1, CBR4, DGKA, TRPC6,
CCBE1, DTWD2, FNIP2, MTR, KLF13, DCAKD, LRRTM4, PUF60, RLN1, CYP7B1, EDEM2, C2CD4A, BCOR, TARDBP, C16orf96, EHD1, FBXO24, ST18, RASL10A, NPHS1, GPN1, BCL7A, UMPS, DIXDC1, GTPBP10,
MRGBP, CERS6, SPON1, LSM11, SBF1, TSGA13, POLG, DRG1, FABP4, IL1RAP, TBC1D22A, ELP1, SNX15, VPS45, CSF2RA, CAVIN4, MYO15A, OLFM4, POU5F1, TEX26, WFIKKN1, MED16, IGSF23, RNF169, KRT15,
FABP1, FCRL1, SNAPC2, GLRX2, SHROOM4, DHX35, EPHA7, RANBP17, PRKG2, WDR64, MEIOB, CCK, KLHL11, FAABTP, NT5C1A, OR1I1, BABAM2, IFT20, AGO2, TPX2, MIEF2, SPOCK3, DSP, DNM1, KCNJ11,
SENP8, C19orf18, TMEM150A, MED12L, POU4F3, TANC1, CDKL1, PRDM5, PPP1R3B, RCCD1, FREY1, F2RL2, SYT7, OR51D1, HTR4, TNC, PPARA, SPACA7, CNOT10, TTC13, SLC16A7, SHPRH, CASP16P, DGKI, MTRF1L,
PROX1, WNT5B, SHISA9, DUSP4, DHX32, TRIM11, CARMIL1, RC3H1, ZNF726, DUSP19, PEMT, MECP2, SNRPA1, ZPLD1, NFKBIB, RFX2, GFER, SRRT, SNTB2, DSG3, H2AZ2, DMRTA1, FBXO21, KRT5, ZCCHC7,
STX2, DDX31, SERINC4, GNGT2, USP13, TCP11L2, ADGB, PWWP2B, NEUROG1, EZH1, AHR, EMG1, CD93, PCGF6, RGS16, GABRA4, MAN2C1, TAF2, DUSP7, PLCB2, CENPI, SLC4A7, LHFPL2, FEN1, ZFPM2,
TNFRSF18, TUFM, ADGRF5, TDO2, SLC25A42, NCK1, SYS1, C8G, ARL14EPL, NTNG1, TNFRSF25, CIITA, NPM2, PIKFYVE, PPP1CB, PRDM6, NT5DC3, SLC25A34, OR51E1, GPAT3, NFAM1, DPT, OR4C45, ABHD13, PIAS2,
GDPD4, TUBD1, FCER1A, LOXL3, SPICE1, BCL2L13, CHRNE, GNG10, NSF, DCPS, CLCF1, THG1L, SFMBT1, CPLANE2, TCF7L2, UCP1, SCN2B, IL10, ZDHHC22, MORN2, EPHA1, SLCO4C1, RBM15, TAB2, ZMYND19,
CES3, RNF141, GRID2IP, NTF3, PDZD11, MADD, ST6GALNAC3, LCT, WIPI1, SIPA1L3, PPP1R13B, PYGL, FOXH1, SPATA25, DLST, NPR2, CWC27, CCDC85A, METTL15, ERBIN, SACK1C, ZPBP, ARAP3, IPPK, GGT7,
TYK2, DALRD3, CCDC121, KCTD15, ARL2BP, TNFAIP6, SAMD5, SSRP1, ADARB1, GID4, ZNF205, TTC19, GARRE1, SLC41A2, MEGF9, KYNU, FZD5, ARL5C, CYS1, TAS2R10, YBEY, RAMP3, METTL8, CBFB, MAS1,
TINF2, GPR4, KMT5A, AEBP2, LRP1B, PXMP4, TCF20, KAT14, NOC4L, BPIFB6, PCDHA5, PKD1L1, SLC7A14, STXBP6, SPATA3, C8orf76, S100A4, NSMCE4A, PRSS27, OR10A2, CNOT8, TTLL6, HNRNPM, THOC2, GPR12,
SLX4IP, OR52B2, SEC24D, PRAP1, UBALD2, DDX59, RNASE11, FAM110B, TSSK1B, DOT1L, IRAG1, TAFA2, MMD2, OR6N1, METTL5, LCP2, RNF220, PRSS57, HDAC1, MED13, THNSL2, MMP10, AP5B1, CDH8, BOD1L1

Low expression (339):
TAP2 SNX5 C12orf60 CENPH ZNF446 DMP1 CBLC TENT5D FANCG TAS2R46 HTR5A CDHR2 CYB5R1 REX1BD ALKBH1 CATSPERG PDIA3 ALDH1L2 GABRA6 OIP5 CRIPTO TMEM185B ASB2 GBP7 STOM
TSHZ2 SYNC KRT84 PKD1L2 A4GALT TP53I13 SLC51A GSDMA CFAP58 EPS8L3 RAB2B RASSF7 TMEM267 LPAR5 ZNF473 GMDS AOX1 CLHC1 PTPRR CCT8L2 PTK7 PDSS2 DNASE2 BCL2L10 SMC1B
ZC3H12C B3GNT7 TAAR6 SLC43A1 TMEM97 COA4 HOXD8 SLC16A3 GFUS CD200R1 PADI1 IFIT1 VPREB3 HOXC4 ZFP42 TLR6 CREB3L3 OCA2 IL17F NKPD1 DNAJB13 TRMT9B SYPL2 FOXD1 EPX
CYB5B ZSWIM3 HOXA6 SLC2A8 REG1A PID1 RGSL1 ELOC PIK3C2A PRDM14 MDC1 CFAP68 ZRANB3 SFRP1 ACE PEX11B L3HYPDH FBXO36 ZG16 MAP2K2 GLMP KIF23 ESS2 TADA2A YAP1
OR13A1 NUAK1 LILRB3 TBATA TBL1X GCNT1 STMND1 IMPG2 FILIP1 PDIK1L QPRT SLC5A7 FETUB SNRPD2 LGALS3 GRXCR2 NAA16 EDDM3B BOC S1PR4 TCL1A COL7A1 TRIB1 DHH TAS2R7
GTF2A2 TXN DDX6 FGF6 IZUMO1 BCR DAZ2 MMP11 ANGPT1 ITGAD NIBAN1 METTL18 POLD2 TBX10 TUBGCP4 GREM2 SSR4 ROPN1L ZBP1 PAX9 GNPNAT1 IMPA2 MRPL32 USB1 C1GALT1
XKR8 TINAGL1 EFCAB11 FOSL1 BTK ARHGAP26 PLET1 MAP4K1 RIPOR3 FAM90A1 EDA2R MCRS1 TPM3 OSGIN1 CLU CDC42BPB EPB42 ASCC3 RASL12 NELFE EMD CTSK NYNRIN OTOG FBN2
CCDC83 STK32A ANKRD29 ATP5IF1 ERMAP ADRA2C LDOC1 CD72 CST9L RAB22A ONECUT2 FBRSL1 NAGK CREB1 CCKBR NUDT16 NEU2 FHAD1 HOXB1 CDH3 ORMDL3 COL6A1 DNAAF6 SPMAP2L CDCP2
PTBP3 TARM1 JAML EXOSC6 WASHC1 CCN4 COX4I2 ARAP1 SLC41A3 ARL4A FDFT1 ART3 ANTXRL ALPK3 ASTE1 SPTLC3 TMEM240 MYBPC2 MYDGF GUCY2C CEP41 C12orf42 SLC45A2 MRPL40 ZNF879
ALOX5 DBT EVA1A SPATA7 PPP2CA SPRTN HMOX1 PEX5 MRPL27 LARP1 TRARG1 DYNLT2B GPRIN2 PATZ1 SSPOP OSBPL1A XIRP1 ARMC12 RFXANK ADAMTSL5 SLC35F6 LAT2 ADGRA3 NEGR1 USO1
HSPB2 GNPTAB PSMD12 MAP3K11 CYP26A1 CLEC12A ASB9 PRELP AP3S2 TC2N CNR1 FIGNL1 TNIP3 INHBC POLR3C PPY CSRNP2 THUMPD2 ACCS FAM209B GNG13 PAICS VCL SLC7A1 ZNF208
CHCHD4 ACYP1 GPAM SPG7 ERAP1 C8orf74 TOPORS PKP3 RALGAPB TRPC7 LRRC8A DNAAF2 EPHX1 PAFAH2 IFT56 CCDC42 PCSK9 SLC35D1 CYP24A1 ODF2L TNFRSF11B SLC4A11 MCTP1 RPN1 PIGK
AGRP TGM4 GASK1A MCOLN3 CCRL2 PCDHA2 ANXA4 RTL5 PAX4 EIF4EBP3 RNFT2 ARMC2 TREM1 LYPD4 PANX3 CDC42BPG ROBO4 SLC33A1 TEX22 LCTL TAX1BP1 NUP43 HPGDS ARMC8 MS4A6A
RBP4 PTPN20 TRPV1 MORN3 SCEL EPGN DND1 RBBP8 PPIL1 C17orf67 UFSP1 BMPR1B SLC6A19 DENND3

Set: Anterior pretectal nucleus
